nuclear histone mRNA catabolic process
Drosophila melanogaster, Gene Ontology annotations

The chemical reactions and pathways resulting in the breakdown of histone messenger RNA (mRNA) within the nucleus.

Identifier: GO:0071045
Parent terms: is a histone mRNA catabolic process
Aspect: biological process
Evidence codes: NAS non-traceable author statement

Genes annotated directly (11):
- SmF (Small ribonucleoprotein particle protein SmF): involved in, NAS PMID:24145821
- Sym (Symplekin): involved in, NAS PMID:19450530
- SmE (Small ribonucleoprotein particle protein SmE): involved in, NAS PMID:24145821
- Lsm10 (Lsm10): involved in, NAS PMID:24145821
- Cpsf100 (Cleavage and polyadenylation specificity factor 100): involved in, NAS PMID:19450530
- Lsm11 (Lsm11): involved in, NAS PMID:24145821
- Cpsf73 (Cleavage and polyadenylation specificity factor 73): involved in, NAS PMID:19450530
- SmD3 (Small ribonucleoprotein particle protein SmD3): involved in, NAS PMID:24145821
- SmB (Small ribonucleoprotein particle protein SmB): involved in, NAS PMID:24145821
- SNRPG (Small nuclear ribonucleoprotein G): involved in, NAS PMID:24145821
- CstF64 (Cleavage stimulation factor 64 kD subunit): involved in, NAS PMID:19450530

Complexes and other annotated entities (2):
- Histone pre-RNA core cleavage complex: involved in, NAS PMID:19450530
- U7 small nuclear ribonucleoprotein complex: involved in, NAS PMID:24145821
